Set: GOBP_NEGATIVE_REGULATION_OF_PROTEIN_LOCALIZATION_TO_MEMBRANE
Species: Mus musculus
Database: MSigDB 2026.2.Mm, GO biological process
Description: negative regulation of protein localization to membrane
Exact source: GO:1905476

Members (38):
- Abi3 (ABI family member 3)
- Aldh7a1 (aldehyde dehydrogenase family 7, member A1)
- Ap2m1 (adaptor-related protein complex 2, mu 1 subunit)
- Arrb1 (arrestin, beta 1)
- Bcl2l1 (BCL2-like 1)
- Cdh1 (cadherin 1)
- Cltc (clathrin heavy chain)
- Csk (c-src tyrosine kinase)
- Dab2 (disabled 2, mitogen-responsive phosphoprotein)
- Fzd9 (frizzled class receptor 9)
- Gripap1 (GRIP1 associated protein 1)
- Grk2 (G protein-coupled receptor kinase 2)
- Hectd1 (HECT domain E3 ubiquitin protein ligase 1)
- Ift27 (intraflagellar transport 27)
- Lrrc15 (leucine rich repeat containing 15)
- Lypd1 (Ly6/Plaur domain containing 1)
- Lypla1 (lysophospholipase 1)
- Lyplal1 (lysophospholipase-like 1)
- Lztfl1 (leucine zipper transcription factor-like 1)
- Mest (mesoderm specific transcript)
- Mrap (melanocortin 2 receptor accessory protein)
- Mrap2 (melanocortin 2 receptor accessory protein 2)
- Ngdn (neuroguidin, EIF4E binding protein)
- Numb (NUMB endocytic adaptor protein)
- Picalm (phosphatidylinositol binding clathrin assembly protein)
- Pid1 (phosphotyrosine interaction domain containing 1)
- Pkdcc (protein kinase domain containing, cytoplasmic)
- Ppfia1 (protein tyrosine phosphatase, receptor type, f polypeptide (PTPRF), interacting protein (liprin), alpha 1)
- Ppp2r5a (protein phosphatase 2, regulatory subunit B', alpha)
- Rhoq (ras homolog family member Q)
- Sfn (stratifin)
- Tgfb1 (transforming growth factor, beta 1)
- Tmbim1 (transmembrane BAX inhibitor motif containing 1)
- Tmed2 (transmembrane p24 trafficking protein 2)
- Tmem59 (transmembrane protein 59)
- Wnk1 (WNK lysine deficient protein kinase 1)
- Wnk3 (WNK lysine deficient protein kinase 3)
- Wnk4 (WNK lysine deficient protein kinase 4)
